Prdm12
Homo sapiens, Enrichr library Enrichr Users Contributed Lists 2020

Set type: gene lists contributed by users
Resource: https://maayanlab.cloud/Enrichr

Up-regulated or higher (21):
- CFAP43 (cilia and flagella associated protein 43)
- CTSG (cathepsin G)
- EPX (eosinophil peroxidase)
- ERCC2 (ERCC excision repair 2, TFIIH core complex helicase subunit)
- F10 (coagulation factor X)
- GFI1 (growth factor independent 1 transcriptional repressor)
- GLCE (glucuronic acid epimerase)
- GP6 (glycoprotein VI platelet)
- HEMGN (hemogen)
- IGLL1 (immunoglobulin lambda like polypeptide 1)
- IGLL5 (immunoglobulin lambda like polypeptide 5)
- KLF1 (KLF transcription factor 1)
- KYNU (kynureninase)
- LRR1 (leucine rich repeat protein 1)
- MCEMP1 (mast cell expressed membrane protein 1)
- NR2E1 (nuclear receptor subfamily 2 group E member 1)
- PRG3 (proteoglycan 3, pro eosinophil major basic protein 2)
- RHAG (Rh associated glycoprotein)
- SLFN14 (schlafen family member 14)
- TREM1 (triggering receptor expressed on myeloid cells 1)
- TREML1 (triggering receptor expressed on myeloid cells like 1)
